Organism: Homo sapiens
Source: Rat Genome Database disease ontology annotations
Evidence codes: IAGP association of genotype and phenotype; IEP expression pattern; ISO sequence orthology

Genes annotated directly (5):
- IL1B (interleukin 1 beta): disease progression, IEP PMID:21266527
- PKD1 (polycystin 1, transient receptor potential channel interacting): IAGP from ClinVar PMID:25741868
- NF1 (neurofibromin 1): IAGP from ClinVar PMID:11292340
- PKHD1 (PKHD1 ciliary IPT domain containing fibrocystin/polyductin): ISO PMID:17519956; ISO PMID:18202188
- VHL (von Hippel-Lindau tumor suppressor): IAGP from ClinVar PMID:25741868

Further genes annotated to more specific terms (3):
- LOC129937586
- NPHP3 (nephrocystin 3)
- NPHP3-ACAD11 (NPHP3-ACAD11 readthrough (NMD candidate))

Disease: Pancreatic Cyst
A true cyst of the PANCREAS, distinguished from the much more common PANCREATIC PSEUDOCYST by possessing a lining of mucous EPITHELIUM. Pancreatic cysts are categorized as congenital, retention, neoplastic, parasitic, enterogenous, or dermoid. Congenital cysts occur more frequently as solitary cysts but may be multiple. Retention cysts are gross enlargements of PANCREATIC DUCTS secondary to ductal obstruction. (From Bockus Gastroenterology, 4th ed, p4145)
Identifier: DOID:9006554
Synonyms: Pancreatic Cysts
Parent terms: is a pancreas disease; is a Cysts
Child terms with annotated genes: Meckel syndrome 7 (3)
